Organism: Mus musculus
Source: Alliance of Genome Resources disease annotations
Evidence codes: IEA electronic annotation

Associated genes (5):
- Ccn2 (cellular communication network factor 2): marker via orthology, IEA based on Ccn2 (Rno)
- Fmod (fibromodulin): marker via orthology, IEA based on Fmod (Rno)
- Lrp5 (low density lipoprotein receptor-related protein 5): marker via orthology, IEA based on Lrp5 (Rno)
- Mmp1a (matrix metallopeptidase 1a (interstitial collagenase)): marker via orthology, IEA based on Mmp1 (Rno)
- Postn (periostin, osteoblast specific factor): marker via orthology, IEA based on Postn (Rno)

Disease: tendinitis
Clinical syndrome describing overuse tendon injuries characterized by a combination of PAIN, diffuse or localized swelling, and impaired performance.
Identifier: DOID:971
Synonyms: tendinitides; Tendinopathies; Tendinopathy; Tendinoses; Tendinosis; Tendonitides
Parent terms: is a muscular disease; is a myositis; is a Tendon Injuries
